Organism: Danio rerio
Source: FishEnrichr library Phenotype GeneRIF Predicted zscore
Set type: genes predicted for the term from their co-expression with genes already linked to it

Genes (88):
- adgra2 (adhesion G protein-coupled receptor A2)
- ajuba (ajuba LIM protein)
- alcama (activated leukocyte cell adhesion molecule a)
- amotl2a (angiomotin like 2a)
- angptl2b (angiopoietin like 2b)
- boc (BOC cell adhesion associated, oncogene regulated)
- cav1 (caveolin 1)
- cdh2 (cadherin 2, type 1, N-cadherin (neuronal))
- cdh5 (cadherin 5)
- cdon (cell adhesion associated, oncogene regulated)
- col18a1a (collagen type XVIII alpha 1 chain a)
- col1a1b (collagen, type I, alpha 1b)
- col4a5 (collagen type IV alpha 5 chain)
- col4a6 (collagen, type IV, alpha 6)
- creb3l2 (cAMP responsive element binding protein 3 like 2)
- dag1 (dystroglycan 1)
- dld (deltaD)
- dtnba (dystrobrevin, beta a)
- dusp6 (dual specificity phosphatase 6)
- efemp2a (EGF-like fibulin extracellular matrix protein 2a)
- ephb4a (eph receptor B4a)
- ephb4b (eph receptor B4b)
- fgf3 (fibroblast growth factor 3)
- fgfr1a (fibroblast growth factor receptor 1a)
- flncb (filamin C, gamma b (actin binding protein 280))
- fn1a (fibronectin 1a)
- foxc1a (forkhead box C1a)
- foxc1b (forkhead box C1b)
- fras1 (Fraser extracellular matrix complex subunit 1)
- frem1b (Fras1 related extracellular matrix 1b)
- frem3 (Fras1 related extracellular matrix 3)
- fzd2 (frizzled class receptor 2)
- fzd7a (frizzled class receptor 7a)
- gata5 (GATA binding protein 5)
- gli1 (GLI family zinc finger 1)
- gli2a (GLI family zinc finger 2a)
- gli2b (GLI family zinc finger 2b)
- gpc4 (glypican 4)
- greb1 (growth regulating estrogen receptor binding 1)
- hapln1a (hyaluronan and proteoglycan link protein 1a)
- hmcn2 (hemicentin 2)
- igf2bp1 (insulin like growth factor 2 mRNA binding protein 1)
- ism1 (isthmin 1)
- itga5 (integrin subunit alpha 5)
- jam3b (junctional adhesion molecule 3b)
- kdm6ba (lysine demethylase 6Ba)
- krt8 (keratin 8)
- lama1 (laminin subunit alpha 1)
- lama5 (laminin subunit alpha 5)
- lamb1a (laminin subunit beta 1a)
- lfng (LFNG O-fucosylpeptide 3-beta-N-acetylglucosaminyltransferase)
- lrp5 (low density lipoprotein receptor-related protein 5)
- mmp14a (matrix metallopeptidase 14a (membrane-inserted))
- mmp15b (matrix metallopeptidase 15b)
- mmp2 (matrix metallopeptidase 2)
- myh10 (myosin, heavy chain 10, non-muscle)
- net1 (neuroepithelial cell transforming 1)
- nkx2.7 (NK2 transcription factor related 7)
- notch1b (notch receptor 1b)
- notch3 (notch receptor 3)
- nppa (natriuretic peptide A)
- ntn2 (netrin 2)
- pard6gb (par-6 family cell polarity regulator gamma b)
- pdgfra (platelet-derived growth factor receptor, alpha polypeptide)
- plod1a (procollagen-lysine, 2-oxoglutarate 5-dioxygenase 1a)
- prdm5 (PR domain containing 5)
- ptch2 (patched 2)
- rock2a (rho-associated, coiled-coil containing protein kinase 2a)
- ror2 (receptor tyrosine kinase-like orphan receptor 2)
- sec31a (SEC31 homolog A, COPII coat complex component)
- serpinh1b (serpin peptidase inhibitor, clade H (heat shock protein 47), member 1b)
- slit3 (slit homolog 3 (Drosophila))
- smarca4a (SWI/SNF related BAF chromatin remodeling complex subunit ATPase 4a)
- smo (smoothened, frizzled class receptor)
- smyd1b (SET and MYND domain containing 1b)
- sox9a (SRY-box transcription factor 9a)
- sulf1 (sulfatase 1)
- tbx20 (T-box transcription factor 20)
- tgfb3 (transforming growth factor, beta 3)
- tnnt2a (troponin T type 2a (cardiac))
- unc45b (unc-45 myosin chaperone B)
- vangl2 (VANGL planar cell polarity protein 2)
- vclb (vinculin b)
- wls (Wnt ligand secretion mediator)
- wnt5b (wingless-type MMTV integration site family, member 5b)
- yap1 (Yes1 associated transcriptional regulator)
- zbtb16a (zinc finger and BTB domain containing 16a)
- znf503 (zinc finger protein 503)

Gene set: atrioventricular canal endocardium
